Organism: Homo sapiens
Source: GeneSigDB
Tissue: Immune
Study organism: Human
Platform: N/A
Source paper: PMID 20460173, ImmPortInterleukins1

Genes (47):
CXCL8, IFNL1, IFNL2, IFNL3, IL11, IL12A, IL12B, IL13, IL15, IL16, IL17A, IL17B, IL17C, IL17D, IL17F, IL18, IL19, IL1A, IL1B, IL1RN, IL2, IL20, IL21, IL22, IL23A,
IL24, IL25, IL26, IL27, IL3, IL31, IL32, IL33, IL34, IL36A, IL36B, IL36G, IL36RN, IL37, IL38, IL4, IL5, IL6, IL6ST, IL7, IL9, TXLNA

Signature: Immune_Kong10_47genes_ImmPort_Interleukins
ImmPort genelist of cytokines: Interleukins 40504
